Abnormal Tail Morphology MP:0002111
Mus musculus, Enrichr library MGI Mammalian Phenotype Level 4 2024

Set type: genes associated with a phenotype
Resource: http://www.informatics.jax.org/

Genes (116):
Adamts1 Aebp1 Ambra1 Asphd1 Axin1 Axin2 Barx2 Blmh Bmpr1a Cant1 Capza1 Cbs Celsr1 Cgn Chuk Col11a1 Col2a1 Col4a2 Cpap Csgalnact1 Cyp51 Dis3l2 Dll3 Dnase1l2 Dpf2
Eda Edaradd Entpd6 Epha2 Fbn2 Fbrsl1 Fgf3 Fgfr1 Fgfr1op2 Fgfr3 Fgr Fuz Gdf11 Glg1 Gramd1b H13 Hbs1l Hotair Hoxb13 Irs1 Isyna1 Jag2 Jak1 Kat6a Kdf1
Krt10 Krt36 Krt5 Krt76 Lasp1 Lbr Lmna Lrig1 Lrp4 Lum Mdga2 Meox1 Mfsd12 Mis18bp1 Mmp11 Myo10 Mysm1 Ndel1 Ndfip1 Nemf Noto Npr2 Nsdhl Papss2 Pax1
Pax3 Pcgf3 Pcsk5 Pex3 Pfdn1 Pfdn5 Pfn4 PRAMEF1 Psen1 Rbm45 Rexo1 Ripk4 Ror2 Rpl38 Scx Sec24b Sfn Shroom3 Sik3 Slc25a1 Slc26a2 Slc35a3 Slc35d1 Slmap Smurf2
Snx3 Sox9 Sp8 Svep1 T Tfec Thbs2 THUMPD3-AS1 Tmem132a Trip13 Twsg1 Vangl2 Wnt3a Wnt5a Zdhhc20 ZNF174
